# negative regulation of phosphate metabolic process

Organism: Escherichia coli K-12
Source: Gene Ontology annotations
Aspect: biological process
Evidence codes: IEA electronic annotation; IMP mutant phenotype

Any process that stops, prevents, or reduces the frequency, rate or extent of the chemical reactions and pathways involving phosphates.

Genes annotated directly (1):
- phoU (negative regulator of the pho regulon): acts upstream of or within, IMP PMID:1459954 | involved in, IMP PMID:6090402; IMP PMID:6310121; IEA

Identifier: GO:0045936
Synonyms: down regulation of phosphate metabolic process; down-regulation of phosphate metabolic process; downregulation of phosphate metabolic process; negative regulation of phosphate metabolism
Parent terms: is a negative regulation of metabolic process
Regulates: negatively regulates phosphate-containing compound metabolic process
